Gene list: CDK11B
Species: Homo sapiens
Database: Harmonizome dataset Pathway Commons Protein-Protein Interactions
Description: cyclin-dependent kinase 11B. This gene encodes a member of the serine/threonine protein kinase family. Members of this kinase family are known to be essential for eukaryotic cell cycle control. Due to a segmental duplication, this gene shares very high sequence identity with a neighboring gene. These two genes are frequently deleted or altered in neuroblastoma. The protein kinase encoded by this gene can be cleaved by caspases and may play a role in cell apoptosis. Alternative splicing results in multiple transcript variants. [provided by RefSeq, Apr 2014] (NCBI Entrez Gene Database, 984)
Link: http://www.ncbi.nlm.nih.gov/gene/984
Set type: interacting protein
Association: protein-protein associations from low-throughput or high-throughput protein-protein interaction data
Measurement: association by data aggregation

Genes (205):
MED30, CDK11A, SAP30BP, CEP290, PAFAH1B1, TCOF1, CEP250, MED15, SSNA1, PRPF19, DDX5, KAT7, MED1, CSNK2B, EGFR, PRKACA, DCTN3, MED26, ZC3H18, PAK1, CEP72, SUMO2, YWHAE, FBRSL1, DYNLL1,
CEP41, DCAF7, NEDD1, RYBP, DEK, MED11, CDK9, CCP110, RAF1, RNF111, TUBA1A, DDR1, RAP1A, MED9, HAGHL, PPP2R1A, VDR, EIF3F, PIP4K2C, RPS6KA4, RPS2, CNTRL, CLASP1, ERBB2, KMT2A,
DCTN1, AP2M1, COIL, HSP90AA1, PNN, TUBG1, TUBB4B, PCM1, MED29, CEP76, PCGF3, CASP1, NKAP, WDR5, PLK4, YWHAG, MED12, RANBP9, ZNF687, MED31, MED23, MSN, CCNL1, CASP3, RBM25,
BRD2, CDK7, HSPA8, ESR1, SRRM1, CHUK, CDK1, CDC37, YAF2, RNF2, MAPRE1, SDCCAG8, CPAP, CKAP5, HIRIP3, NINL, PNKP, CSNK1D, PCGF5, DCTN2, MASP1, GPC4, CDK5RAP2, CCND3, EIF3J,
SDAD1, MED7, PRRC2C, RPS6KA1, NOLC1, HAUS2, MED13L, SQSTM1, MED18, CDC5L, ARK2N, CEP70, NDE1, UBA52, SAP18, CEP192, MED24, NEK2, NRP1, UBC, PIN1, MED22, PRMT1, SDC2, CASP8,
CLK3, YWHAB, HADHB, ALMS1, MED14, POU2F1, CDK4, PCNT, HSPA5, CSNK2A1, GPATCH2, CEP152, MED19, TUBB4A, URM1, HADHA, BCAS2, ACTR1A, PIP4K2A, PRKAR2B, RING1, RPS6KA6, DDX17, CCDC59, DYNC1I2,
THRAP3, YWHAQ, TUBA4A, CEP78, AP3D1, RPS27A, MED28, HSP90AB1, AUTS2, PLK1, CEP43, MED6, AKAP9, CETN2, YWHAZ, OFD1, RNPS1, NKAPD1, TCEA2, TH, BCR, DYNC1H1, MED21, PLRG1, GTPBP4,
CCNL2, MED13, MED25, HSPA4, TPPP, RRP1B, MED4, CTTN, EIF2AK2, CDK8, RPS6KA3, MED17, EFCAB14, CEP164, TUBB, MED16, ARAF, PIP4K2B, FBRS, CSNK1E, MED8, EIF3B, ODF2, CEP135, CEP57,
CEP63, MED20, CSNK2A2, MEPCE, IKBKG
